SCYL3 (SCY1 like pseudokinase 3)
Homo sapiens, KEA3, prePPI library

Content: binding partners predicted by PrePPI

Interacting proteins (299):
AAK1, ABI1, ABL1, ABL2, ACVR1, ACVR1C, ACVR2B, ADNP, AGGF1, AKT1, ANKMY2, ANKRD13C, ANKRD49, APC, APP, ARRB2, ATM, ATR, AURKA, AURKB, BARD1, BARHL1, BARHL2, BMPR2, BMX,
BRAF, BRCA1, BRF2, BUB1, BUB1B, C10orf88, CAB39, CAB39L, CAMK1D, CAMKV, CCNA1, CCNA2, CCNB1, CCNB2, CCNC, CCND1, CCND3, CCNE1, CCNE2, CCNF, CCNG1, CCNG2, CCNL2, CCNO, CCNP,
CCNQ, CCNT1, CCNT2, CCNYL1, CCNYL2, CD2AP, CD44, CDC7, CDK1, CDK13, CDK2, CDK4, CDK5, CDK5R1, CDK5R2, CDK7, CDK8, CDKL4, CEP19, CHEK1, CHEK2, CHUK, CILK1, CIP2A, CIT,
CNOT4, CNPPD1, COPB1, COQ8A, CPAP, CREB1, CSK, CSNK1A1, CSNK1E, CSNK1G1, CSNK1G2, CSNK1G3, CSNK2A1, CSNK2A2, CSTF2, CTNNA2, CUL1, CUL3, CUL4A, CUL5, DAPK1, DCLK1, DCLK2, DHX9, DIPK1A,
DYRK1A, DYRK3, EGFR, EIF2AK2, ELAVL1, EP300, EPHA10, EPHA2, ERBB2, ERBB3, ERBB4, ERN2, EZR, FGFR2, FKBP4, FLT1, FN1, FRS2, FYN, GABARAPL1, GABPB1, GAK, GRB2, GRK4, GRK5,
GRK7, GSK3B, GTF2B, HDAC1, HIPK3, HIPK4, HMGB1, HOXA7, HSPA4, IGF1R, IKBKB, ILK, INSR, IRAK4, ITGA2, ITGA4, ITGA5, ITGB1, ITGB2, ITGB3, ITK, JAK1, JAK2, KIN, KIT,
KRCC1, LATS1, LCK, LEMD3, LHX8, LIMK1, LMTK3, LRRK2, LSM6, LYN, LYST, MAK, MAP2K1, MAP3K1, MAP3K19, MAP3K2, MAP3K3, MAP3K4, MAP3K5, MAP3K7, MAPK1, MAPK14, MAPK4, MAPK6, MAPK8,
MAPKAPK2, MAPKAPK5, MARK2, MARK3, MAST4, MASTL, MELK, MIA3, MINK1, MIS18BP1, MIXL1, MMS19, MRE11, MSN, MYLK3, MYLK4, NCK1, NCK2, NEK10, NEK2, NEK3, NEK4, NEK5, NEK7, NEK9,
NKX2-3, NMT1, NOL8, NRBP2, NUDCD2, NUP35, ORC6, OXSR1, PAFAH1B1, PAICS, PAK2, PALS1, PARP1, PAXIP1, PDGFRB, PDIK1L, PEX13, PHF20L1, PHKG2, PIK3R4, PIM3, PKN2, PKN3, PLK1, PLK4,
PRKAA1, PRKACB, PRKCA, PRKCE, PRKCH, PRKCI, PRKD3, PRKDC, PRKX, PRP4K, PSEN1, PSKH1, PTK2, PTK2B, PTPN11, PXK, RAD23B, RAF1, RBL1, RET, RIOK3, RIPK1, RIPK2, RNASEL, ROCK1,
RPS6KA5, RPS6KB1, RPS6KC1, RYK, SCYL2, SFN, SMAD2, SMAD3, SMC3, SOCS3, SRC, SRPK1, SRPK2, STAT1, STAT3, STK25, STK3, STK38, STK4, SUMO2, SYK, TAOK1, TARS1, TBCK, TBK1,
TEC, TERF2, TGFBR1, TMEM17, TMEM216, TOP2B, TRAF2, TRAF6, TRIB1, TRIB3, TRIM28, TXN2, ULK2, USP33, VAV3, VCAM1, VRK1, XPO1, YES1, YWHAB, YWHAE, YWHAG, YWHAQ, YWHAZ
